Set: actin filament binding (GO:0051015)
Species: Caenorhabditis elegans
Database: WormEnrichr library GO Molecular Function GeneRIF Predicted zscore
Set type: genes predicted for the term from their co-expression with genes already linked to it

Genes (200):
dgn-1, B0198.3, noah-2, plx-2, syg-2, unc-73, gogo-1, egl-44, nsy-4, cdh-3, acy-3, ltd-1, shn-1, toca-1, hlb-1, ncam-1, fmi-1, K09F5.6, unc-112, eva-1, attf-4, F47G4.4, ifa-3, W01C8.5, F14B8.5,
chts-1, dnbp-1, prmn-1, grdn-1, Y64G10A.7, unc-115, ttyh-1, unc-83, unc-53, fdgt-1, wdr-62, tns-1, C06B8.7, uig-1, rrc-1, klc-2, col-76, cutl-28, spc-1, gid-2, peb-1, magu-4, T28D6.4, dex-1, dip-2,
jmjd-3.1, R03H10.2, exc-7, cest-16, magi-1, unc-70, clec-78, noah-1, ptr-25, jph-1, ceh-20, F43B10.1, zag-1, ikb-1, tsp-14, tln-1, syd-9, tmem-24, lin-17, nab-1, ZK287.1, sdpn-1, F11D5.1, bicd-1, sma-9,
ddr-2, jac-1, dep-1, afd-1, somi-1, tmc-2, B0393.5, apl-1, zfh-2, ptp-3, inx-5, atgp-1, unc-6, dlg-1, pat-4, wrk-1, sdn-1, syd-2, rgl-1, inx-13, rga-9, F33G12.6, F14B4.1, sup-12, T14B1.1,
F07C6.4, T19C4.1, hum-4, tsp-17, pat-9, ebax-1, ldb-1, atf-2, snf-1, ttx-1, unc-82, vab-3, apa-2, cey-1, cdh-1, frm-5.1, rga-2, sym-1, let-2, ftt-2, deb-1, dre-1, egl-30, daf-19, lin-59,
dys-1, lrch-1, mig-6, osg-1, unc-5, rsf-1, zfp-1, set-19, fhod-1, B0353.1, dyf-7, hum-6, pat-2, zoo-1, unc-44, alg-1, sup-37, ajm-1, exc-5, F25F8.1, C34C12.6, gly-6, cdh-5, ephx-1, gei-13,
Y75B8A.6, igcm-1, tag-273, bam-2, hbl-1, C02B10.3, mtcl-1, arrd-25, F46H5.4, mig-38, ttbk-7, syg-1, unc-68, egl-19, nlr-1, frm-2, ptp-1, F10G8.8, miz-1, egal-1, sax-3, cdh-9, fln-2, clc-8, smp-1,
tag-278, W03G11.4, lgl-1, agr-1, ptrn-1, C11E4.6, slo-1, col-121, asd-2, blmp-1, C09F5.1, clc-6, F42C5.9, mig-15, crb-1, mig-10, egl-46, rig-1, F53B3.5, efn-2, soc-2, gldi-9, nep-16, madd-2, let-526
